Organism: Homo sapiens
Source: ChEA3 tissue library, skin
Content: genes co-expressed with the factor in samples of this tissue

Co-expressed genes (300):
BRD4, TICAM1, DMWD, SCAMP4, KDM6B, MIDN, CC2D1A, TBC1D17, FOSL1, CCDC9, MLXIP, RELA, PLEKHM1, BCL7B, FHIP2B, CACNB3, IER2, DLGAP4, ARHGAP23, MEF2D, ANKRD11, AP1M1, BRD2, CSNK1D, EPN1,
RASA4B, MT-ND1, PNPLA2, SAMD4B, SYVN1, OPA3, NCOR2, SH3GL1, TRIM56, FIZ1, BAG3, BICRA, NUMBL, FBRS, KLF2, RAB11B, BCL9L, PRMT2IP, ABCC10, PML, ATF6B, CDC42EP1, ZNF385A, RP11-263C16.2, MAP2K7,
ZBTB7A, ZFP36, FN3K, PPARD, ZNF444, SLC25A23, SLCO3A1, PLCD3, CYTH2, MARK4, RP11-255B23.1, FBXL18, FBXL12, CD82, DPH1, WBP2, ASB6, MED25, PLEKHH3, PLXNA3, PLK3, POLD4, MGRN1, MAFK, ENDOV,
KLF6, AC234582.1, CCDC85B, SIN3B, ZSWIM4, SREBF1, PRKD2, POLR2A, MT-ND4L, NATD1, TPRA1, NAA60, PRAG1, RP11-153F5.2, ASIC1, CAMTA2, TOM1L2, NRARP, SLC26A11, USP36, PTPN23, BCL3, ITPRIP, TNRC18, DOT1L,
HIPK4, TRPM4, PPP1R18, ZNF865, PHLDA2, BRI3, CRTC2, TNFRSF1A, DVL3, STAT6, MT-ND4, GTF2IRD1, KLHL21, RP11-444J21.2, NFIC, PCDH8P1, SMG6, RHOQP2, SAFB2, CDK11B, RP13-279N23.2, AC010184.1, ARID5A, GATD1, SEPTIN2P1,
NR1D1, ATP6V0C, LRFN3, RP11-666A8.11, GADD45A, MBD6, CIC, KMT2B, DAB2IP, WIPF2, RHOQP3, PACS1, ZNF579, IL17RA, TBC1D10A, ZNF598, ZYX, EPHB3, MTCO2P2, PLA2G15, AP5Z1, SUPT5H, PSMC1P5, RPL37P4, MT-ATP8,
RHBDF2, RNF208, DGAT1, MT-ND3, HAP1, TNK2, LRP10, FURIN, ATN1, JUND, PCBP1, SLC27A1, PIP5K1C, ZNF707, RNASE10, MTCO1P3, HDAC7, MED15, PLEKHG2, ENTREP3, FLT3LG, RP11-603B24.6, PCGF2, UBALD1, TOLLIP,
FAM89B, RP11-44M6.3, PHLDB1, UBALD2, RP11-402P6.5, CDKN2D, MAP2K3, SIPA1, ECM1, DUSP8, TMEM127, TRBV7-7, CLN3, MAP7D1, AC138969.4, MIER2, SPIRE2, ANKLE2, DAGLB, APBA3, CEBPB, MAPK7, MAPK3, RP11-510N19.3, TRBV3-2,
INF2, AHDC1, ZNF337, ZNF628, TRIM41, ZFPM1, BYSL, MMP24OS, MYADM, POM121C, RP11-292I17.1, HSPB1, SLC25A25, ANXA11, SIRT7, ARHGAP17, CLCN2, CDK11A, SSH3, RIN1, RPL35AP35, SORBS3, PDCD6, EHD2, RP11-702C7.2,
FAM131A, NR4A1, MTATP6P1, RP11-344A7.1, DNM2, TIPE1, ZFYVE21, CXCL16, CYMP, TRBV5-7, RIPOR1, SIRT6, GALNS, TRIM11, SRCAP, MPRIPP1, TAF10, PMM2, SMOX, MTCO1P18, ULK1, VAMP2, MT-ND5, ZMYND15, IRGC,
VPS37B, PCSK7, CLDN4, CEACAM19, TUBGCP6, RPS26P43, AC087651.1, MECP2, IER5, CTB-159G17.3, LLNLR-271C9.1, TMEM175, TEAD3, AC069542.1, TCF25, P3H1, CITED2, ASPSCR1, PPRC1, CIZ1, H3P36, TBC1D10B, COA8, STK40, UNC93B1,
EHD1, JUNB, STX4, CLK3, PITPNM1, CTDSP1, TTLL3, PCNX3, C6orf132, ZSWIM8, RP5-1189B24.1, SH2D3A, GLIS2, MAFG, PHLDB3, MRTFA, ANKRD13D, SLC6A9, MT-ATP6, FBRSL1, RTL8C, BAZ2A, POLRMTP1, UPK3B, POMT2

Transcription factor: MNT (MAX network transcriptional repressor)
